Organism: Mus musculus
Source: Alliance of Genome Resources disease annotations
Evidence codes: IEA electronic annotation

Associated genes (2):
- Sox3 (SRY (sex determining region Y)-box 3): implicated via orthology, IEA based on SOX3 (Hsa)
- Sox1 (SRY (sex determining region Y)-box 1): implicated via orthology, IEA based on SoxN (Dme)

Disease: X-linked panhypopituitarism
A combined pituitary hormone deficiency that has material basis in duplications in the SOX3 gene on chromosome Xq27.1.
Identifier: DOID:0111779
Synonyms: PHPX; pituitary dwarfism IV
Parent terms: is a X-linked monogenic disease; is a combined pituitary hormone deficiency
